# positive regulation of gene expression

Organism: Escherichia coli K-12
Source: Gene Ontology annotations
Aspect: biological process
Evidence codes: IBA biological aspect of ancestor; IMP mutant phenotype

Any process that increases the frequency, rate or extent of gene expression. Gene expression is the process in which a gene's coding sequence is converted into a mature gene product (protein or RNA).

Genes annotated directly (1):
- lysR (DNA-binding transcriptional dual regulator LysR): acts upstream of or within, IMP PMID:6411928 | involved in, IBA

Further genes annotated to more specific terms (30):
- rpsJ (30S ribosomal subunit protein S10)
- yqgF (ribonuclease H-like domain-containing nuclease)
- rpoA (RNA polymerase subunit alpha)
- hfq (RNA-binding protein Hfq)
- deaD (ATP-dependent RNA helicase DeaD)
- nusG (transcription termination/antitermination factor NusG)
- rof (modulator of Rho-dependent transcription termination)
- yeeN (putative transcriptional regulator YeeN)
- rpsA (30S ribosomal subunit protein S1)
- rfaH (transcription antiterminator RfaH)
- csrA (carbon storage regulator)
- nusA (transcription termination/antitermination protein NusA)
- nudC (RNA decapping hydrolase)
- nusB (transcription antitermination protein NusB)
- ybeY (endoribonuclease YbeY)
- rpoZ (RNA polymerase subunit omega)
- rbbA (ribosome-associated ATPase)
- suhB (Nus factor SuhB)
- lepA (30S ribosomal subunit biogenesis factor LepA)
- yeaK (mischarged aminoacyl-tRNA deacylase)
- rpsD (30S ribosomal subunit protein S4)
- cspC (transcription antiterminator and regulator of mRNA stability CspC)
- rpoB (RNA polymerase subunit beta)
- rpoC (RNA polymerase subunit beta')
- valS (valine--tRNA ligase)
- yebC (putative transcriptional regulator YebC)
- rpsL (30S ribosomal subunit protein S12)
- cspA (cold shock protein CspA)
- cspE (transcription antiterminator and regulator of RNA stability CspE)
- pepA (aminopeptidase A/I)

Identifier: GO:0010628
Parent terms: is a regulation of gene expression; is a positive regulation of macromolecule biosynthetic process
Regulates: positively regulates gene expression
Child terms with annotated genes: transcription antitermination (18); positive regulation of RNA splicing (1); positive regulation of translation (11); negative regulation of mRNA catabolic process (3)
